Organism: Homo sapiens
Source: Harmonizome dataset HMDB Metabolites of Enzymes
Set type: metabolite
Association: protein-metabolite associations by manual literature curation
Measurement: association by literature curation

Genes (34):
- APOA1 (apolipoprotein A1)
- APOA4 (apolipoprotein A4)
- APOA5 (apolipoprotein A5)
- APOB (apolipoprotein B)
- APOC3 (apolipoprotein C3)
- APOE (apolipoprotein E)
- CD36 (CD36 molecule (CD36 blood group))
- CEL (carboxyl ester lipase)
- CES1 (carboxylesterase 1)
- CETP (cholesteryl ester transfer protein)
- CPT1A (carnitine palmitoyltransferase 1A)
- CPT1B (carnitine palmitoyltransferase 1B)
- CPT2 (carnitine palmitoyltransferase 2)
- DGAT1 (diacylglycerol O-acyltransferase 1)
- DGAT2 (diacylglycerol O-acyltransferase 2)
- LIPA (lipase A, lysosomal acid type)
- LIPC (lipase C, hepatic type)
- LIPE (lipase E, hormone sensitive type)
- LIPF (lipase F, gastric type)
- LIPG (lipase G, endothelial type)
- LPL (lipoprotein lipase)
- MGLL (monoglyceride lipase)
- MOGAT1 (monoacylglycerol O-acyltransferase 1)
- MOGAT2 (monoacylglycerol O-acyltransferase 2)
- MOGAT3 (monoacylglycerol O-acyltransferase 3)
- MTTP (microsomal triglyceride transfer protein)
- P4HB (prolyl 4-hydroxylase subunit beta)
- PLB1 (phospholipase B1)
- PNLIP (pancreatic lipase)
- PNLIPRP1 (pancreatic lipase related protein 1)
- PNLIPRP2 (pancreatic lipase related protein 2 (gene/pseudogene))
- PNPLA3 (patatin like domain 3, 1-acylglycerol-3-phosphate O-acyltransferase)
- PNPLA4 (patatin like domain 4, phospholipase and triacylglycerol lipase)
- SLC27A1 (solute carrier family 27 member 1)

Gene set: TG(22:1(13Z)/20:5(5Z,8Z,11Z,14Z,17Z)/18:3(9Z,12Z,15Z))
Link: http://www.hmdb.ca/metabolites/HMDB51860
